Organism: Mus musculus
Source: Gene Ontology annotations
Aspect: cellular component
Further genes annotated only to more specific terms: 700
Evidence codes: EXP inferred from experiment; IBA biological aspect of ancestor; IDA direct assay; IEA electronic annotation; IEP expression pattern; IGI genetic interaction; IMP mutant phenotype; ISO sequence orthology; ISS sequence or structural similarity; NAS non-traceable author statement

Genes annotated directly (204):
- Rab17: is active in, IDA (part of glutamatergic synapse; part of hippocampal formation) PMID:24895134; IMP (part of glutamatergic synapse; part of hippocampal formation) PMID:24895134
- Palm: is active in, IBA; ISO
- Rpl38: is active in, NAS PMID:16452087
- Hnrnpab: is active in, IDA (part of glutamatergic synapse; part of hippocampal formation) PMID:21471000
- Rpl21: is active in, NAS PMID:25211037
- Ina: is active in, IDA (part of neocortex) PMID:25869803; IDA (part of striatum) PMID:25869803; ISO
- Erbin: is active in, IDA (part of glutamatergic synapse; part of hippocampal formation) PMID:23354328
- Rpl9: is active in, NAS PMID:16452087
- Ephb2: located in, ISO; IEA
- Slc24a2: is active in, IDA (part of hippocampal formation) PMID:26410028
- Cblb: is active in, IDA (part of glutamatergic synapse; part of spinal cord) PMID:32606037
- Rps2: is active in, NAS PMID:16452087
- Nrg1: is active in, IDA (part of spinal cord) PMID:24803543
- Strn3: is active in, IDA (part of cerebellum) PMID:16445688; IDA (part of hippocampal formation) PMID:16445688; IBA
- Rpl29: is active in, NAS PMID:16452087
- Rpl27: is active in, NAS PMID:25211037
- Eif4e: is active in, IDA (part of glutamatergic synapse; part of hippocampal formation) PMID:11980711; IEP (part of glutamatergic synapse; part of hippocampal formation) PMID:11980711; ISO
- Rab3a: located in, IDA PMID:31651360; IEA
- Grip1: is active in, ISO | located in, ISO
- Rpl10: is active in, NAS PMID:16452087
- Git1: is active in, IBA; ISO | located in, IDA PMID:24297929; IEA; ISO
- Stx4a: is active in, IDA (part of glutamatergic synapse; part of hippocampal formation) PMID:24895134; IMP (part of glutamatergic synapse; part of hippocampal formation) PMID:24895134; IEA; ISO | located in, IEA
- Rnf220: is active in, IDA (part of glutamatergic synapse; part of hippocampal formation) PMID:36179027; IEP (part of glutamatergic synapse; part of hippocampal formation) PMID:36179027; IMP (part of glutamatergic synapse; part of hippocampal formation) PMID:36179027
- Rps7: is active in, NAS PMID:16452087
- Rps24: is active in, NAS PMID:25211037
- Rpl37: is active in, NAS PMID:16452087
- Rplp2: is active in, NAS PMID:16452087
- Rps15a: is active in, NAS PMID:25211037
- Zdhhc15: located in, ISS; ISO
- Cntnap2 (contactin associated protein-like 2): is active in, IDA PMID:32675284; IMP PMID:32675284
- Kif17: is active in, IDA PMID:35678994
- Srcin1: is active in, ISO | located in, ISS; IEA
- Sh3gl2: is active in, IDA (part of glutamatergic synapse; part of hippocampal formation) PMID:25771685; IEP (part of glutamatergic synapse; part of hippocampal formation) PMID:25771685
- Dixdc1: is active in, IDA (part of glutamatergic synapse; part of cerebral cortex) PMID:27829159; IEP (part of glutamatergic synapse; part of cerebral cortex) PMID:27829159; IMP (part of glutamatergic synapse; part of cerebral cortex) PMID:27829159
- Lrfn2: is active in, IDA (part of hippocampal formation) PMID:31368584
- Nckap1: is active in, IDA (part of neocortex) PMID:24050404; IEP (part of neocortex) PMID:24050404
- Sigmar1: is active in, IDA (part of spinal cord) PMID:20167253
- Snx27: is active in, IDA (part of glutamatergic synapse; part of hippocampal formation) PMID:24458027; IMP (part of glutamatergic synapse; part of hippocampal formation) PMID:24458027
- Smcr8: located in, IDA PMID:31651360; IEA
- Grin2a (glutamate receptor, ionotropic, NMDA2A (epsilon 1)): located in, IDA (part of hippocampus) PMID:33158444
- Rpl5: is active in, NAS PMID:16635246
- Zfp804a: located in, ISO; IEA
- Ube2m: is active in, IDA (part of hippocampal formation) PMID:25581363; IEP (part of hippocampal formation) PMID:25581363
- Adam10: is active in, ISO | located in, ISO
- Rps5: is active in, NAS PMID:25211037
- Dclk1: is active in, IDA (part of glutamatergic synapse; part of hippocampal formation) PMID:23385585; IMP (part of glutamatergic synapse; part of hippocampal formation) PMID:23385585
- Rps28: is active in, NAS PMID:25211037
- C1qa: located in, IGI with ComplexPortal:CPX-1180, C1qb, C1qc (part of hippocampal formation) PMID:27033548
- Sumo2: is active in, IDA (part of hippocampal mossy fiber to CA3 synapse) PMID:37009224; IEP (part of hippocampal mossy fiber to CA3 synapse) PMID:37009224
- App: colocalizes with, ISO
- Rps27a: is active in, NAS PMID:25211037
- Apc: is active in, IDA (part of glutamatergic synapse; part of hippocampal formation) PMID:31746486
- Rps19 (ribosomal protein S19): is active in, NAS PMID:16452087
- Rplp1 (ribosomal protein lateral stalk subunit P1): is active in, NAS PMID:25211037
- Uba52: is active in, NAS PMID:16452087
- Cap1: is active in, IDA (part of glutamatergic synapse; part of hippocampal formation) PMID:36264429; IMP (part of glutamatergic synapse; part of hippocampal formation) PMID:36264429
- Rpl13a: is active in, NAS PMID:25211037
- Icam5 (intercellular adhesion molecule 5, telencephalin): is active in, IDA (part of glutamatergic synapse; part of hippocampal formation) PMID:16467526; IDA (part of cerebral cortex) PMID:23897576
- Ophn1: located in, EXP PMID:21874017; IEA; ISO
- Rpl8: is active in, NAS PMID:16452087; IEA; ISO
- Rps16: is active in, NAS PMID:25211037
- Rps10: is active in, NAS PMID:25211037
- Slc4a10: located in, EXP PMID:23056253; EXP PMID:26136660; IEA
- Fxr1: is active in, IDA (part of glutamatergic synapse; part of neocortex) PMID:27770568 | located in, IEA
- Praf2: is active in, IDA (part of glutamatergic synapse; part of ventral tegmental area) PMID:26645984; IDA (part of GABA-ergic synapse; part of ventral tegmental area) PMID:26645984
- Usp9x: is active in, IDA PMID:31813652
- Rpl13: is active in, NAS PMID:25211037
- Rps21: is active in, NAS PMID:16452087
- Myo5a (myosin VA): is active in, IDA PMID:21151132; IDA (part of glutamatergic synapse; part of cerebellum) PMID:21151132; IMP PMID:21151132; IMP (part of glutamatergic synapse; part of cerebellum) PMID:21151132; 1 more
- Rpl24: is active in, NAS PMID:16452087
- Zdhhc5: is active in, IDA (part of glutamatergic synapse; part of hippocampal formation) PMID:22325201; IEP (part of glutamatergic synapse; part of hippocampal formation) PMID:22325201
- Rps11: is active in, NAS PMID:25211037
- Stx3 (syntaxin 3): is active in, IDA (part of glutamatergic synapse; part of hippocampal formation) PMID:23395379; IBA
- Ap3d1: is active in, IDA (part of striatum) PMID:20089890
- Kif1b: is active in, IDA PMID:22945799
- Mark1 (MAP/microtubule affinity regulating kinase 1): is active in, IDA (part of glutamatergic synapse; part of cerebral cortex) PMID:27829159; IEP (part of glutamatergic synapse; part of cerebral cortex) PMID:27829159; IMP (part of glutamatergic synapse; part of cerebral cortex) PMID:27829159
- Dlg4: located in, IDA (part of neuron; part of hippocampus) PMID:25709106; IDA PMID:27759003
- Kifap3: is active in, IDA (part of glutamatergic synapse; part of hippocampal formation) PMID:31746486
- Crmp1: is active in, IDA (part of cerebral cortex) PMID:18003833; IEP (part of cerebral cortex) PMID:18003833
- Vps35: is active in, IDA (part of glutamatergic synapse; part of brain) PMID:26521016; IDA (part of glutamatergic synapse; part of cerebral cortex) PMID:26521016; IEP (part of glutamatergic synapse; part of brain) PMID:26521016; IEP (part of glutamatergic synapse; part of cerebral cortex) PMID:26521016; 3 more
- Slc6a17: located in, EXP PMID:25704603; IEA
- Rpl12: is active in, NAS PMID:25211037
- Pfn2: is active in, IDA (part of Schaffer collateral - CA1 synapse) PMID:17541406
- Capn2: is active in, IDA (part of hippocampal formation) PMID:20089917; IMP (part of hippocampal formation) PMID:20089917
- Arhgap44: located in, ISO; IEA
- Rps17 (ribosomal protein S17): is active in, NAS PMID:16452087
- Gna13: is active in, EXP (part of cerebellum) PMID:34665640; IDA (part of cerebellum) PMID:34665640; IEP (part of cerebellum) PMID:34665640; IMP (part of cerebellum) PMID:34665640
- Rpl34: is active in, NAS PMID:25211037
- Cplx1: is active in, IDA (part of calyx of Held) PMID:26019341; ISO; IEA
- Tfrc: is active in, IDA (part of hippocampal formation) PMID:26880306
- Rac3: is active in, IDA (part of glutamatergic synapse; part of hippocampal formation) PMID:31369617; IMP (part of glutamatergic synapse; part of hippocampal formation) PMID:31369617
- Rpl22: is active in, NAS PMID:25211037
- Dtnb: is active in, IDA (part of GABA-ergic synapse; part of hippocampal formation) PMID:35098363 | located in, EXP PMID:16540561; IEA
- Caskin1: is active in, IDA (part of glutamatergic synapse; part of hippocampal formation) PMID:31727973; IMP (part of glutamatergic synapse; part of hippocampal formation) PMID:31727973
- Cdc42: is active in, IDA (part of glutamatergic synapse; part of hippocampal formation) PMID:33531495; IMP (part of glutamatergic synapse; part of hippocampal formation) PMID:33531495
- Rtn4: is active in, IDA PMID:30040841; IMP PMID:30040841; ISO
- Rpl30: is active in, NAS PMID:25211037
- Fxr2: is active in, IDA (part of glutamatergic synapse; part of neocortex) PMID:27770568 | located in, IEA
- Ube3b: is active in, IDA (part of glutamatergic synapse; part of cerebral cortex) PMID:32249816; IDA (part of glutamatergic synapse; part of hippocampal formation) PMID:32249816; IEP (part of glutamatergic synapse; part of cerebral cortex) PMID:32249816; IEP (part of glutamatergic synapse; part of hippocampal formation) PMID:32249816; 2 more
- Strn4: is active in, IBA; ISO; IEA
- Htr4: is active in, IDA (part of glutamatergic synapse; part of striatum) PMID:29706583
- Dag1 (dystroglycan 1): is active in, IDA PMID:24753587; IBA
- Dact1: is active in, IDA (part of glutamatergic synapse; part of hippocampal formation) PMID:20335472; IEP (part of glutamatergic synapse; part of hippocampal formation) PMID:20335472
- Map1b: is active in, IDA (part of glutamatergic synapse; part of hippocampal formation) PMID:21984824
- Elmo1: is active in, IDA (part of glutamatergic synapse; part of hippocampal formation) PMID:29949770; IMP (part of glutamatergic synapse; part of hippocampal formation) PMID:29949770; ISO; IEA
- Rps9: is active in, NAS PMID:16452087
- Cpsf2: is active in, IDA (part of glutamatergic synapse; part of hippocampal formation) PMID:11980711; IEP (part of glutamatergic synapse; part of hippocampal formation) PMID:11980711
- Psd2 (pleckstrin and Sec7 domain containing 2): is active in, IDA (part of glutamatergic synapse; part of cerebellum) PMID:15836626; IEP (part of glutamatergic synapse; part of cerebellum) PMID:15836626
- Rpl26 (ribosomal protein L26): is active in, NAS PMID:25211037
- Rps3: is active in, NAS PMID:16635246
- Arhgef15: is active in, IDA (part of glutamatergic synapse; part of hippocampal formation) PMID:28185854; IMP (part of glutamatergic synapse; part of hippocampal formation) PMID:28185854
- Mark2: is active in, IDA (part of glutamatergic synapse; part of hippocampal formation) PMID:21865452
- Lnx1: is active in, IDA PMID:30185604; IEP PMID:30185604; IMP PMID:30185604
- Arpc2: is active in, IDA (part of hippocampal formation) PMID:34269176; ISO
- Eif4b: is active in, IEA
- Mob4: is active in, IDA (part of glutamatergic synapse; part of cerebellum) PMID:16440294; IDA (part of glutamatergic synapse; part of hippocampal formation) PMID:16440294
- Vezt: is active in, IDA (part of hippocampal formation) PMID:22745500; IDA (part of glutamatergic synapse; part of hippocampal formation) PMID:34642320
- Rpl17: is active in, NAS PMID:25211037
- Gria1: located in, IDA (part of olfactory bulb glomerular layer) PMID:21144999; IDA PMID:31651360
- Rpl4: is active in, NAS PMID:16452087
- Rpl35a: is active in, NAS PMID:25211037
- Dgkq: is active in, IDA (part of glutamatergic synapse; part of hippocampal formation) PMID:26748701; IDA (part of forebrain) PMID:26748701; IEP (part of glutamatergic synapse; part of hippocampal formation) PMID:26748701; IEP (part of forebrain) PMID:26748701
- Rpl10a: is active in, NAS PMID:16452087
- Gphn: located in, IDA PMID:24554721; ISO
- Pura: is active in, IDA (part of glutamatergic synapse; part of hippocampal formation) PMID:28404748
- Rps23: is active in, NAS PMID:16452087
- Rpl37a (ribosomal protein L37a): is active in, NAS PMID:25211037
- Mkln1: located in, EXP PMID:21482357; IEA
- Rpl32: is active in, NAS PMID:25211037
- Kif3a: is active in, EXP (part of hippocampal formation) PMID:26335646; IDA (part of hippocampal formation) PMID:26335646; IEP (part of hippocampal formation) PMID:26335646; IMP (part of hippocampal formation) PMID:26335646; 1 more
- Cpt1c (carnitine palmitoyltransferase 1c): is active in, IDA PMID:22539351; IDA (part of glutamatergic synapse; part of hippocampal formation) PMID:22539351; IEP PMID:22539351; IEP (part of glutamatergic synapse; part of hippocampal formation) PMID:22539351; 2 more
- Kcnj6: is active in, IDA (part of hippocampal formation) PMID:23804514
- Arhgef7: located in, IDA PMID:24297929
- Rpl7: is active in, NAS PMID:16452087
- Atr: is active in, IDA (part of GABA-ergic synapse; part of cerebral cortex) PMID:29279380
- Rpl36: is active in, NAS PMID:16452087
- Prkar2b: is active in, IDA (part of glutamatergic synapse; part of hippocampal formation) PMID:19447092; IMP (part of glutamatergic synapse; part of hippocampal formation) PMID:19447092; IDA (part of hippocampal formation) PMID:24464040
- Homer1: located in, IDA PMID:24554721; IDA PMID:30335140
- Ncdn: is active in, IDA (part of glutamatergic synapse; part of hippocampal formation) PMID:34907024; IMP (part of glutamatergic synapse; part of hippocampal formation) PMID:34907024 | located in, ISS; IEA; ISO
- Cyp46a1: located in, IDA PMID:16505352; IEA
- Rpl23: is active in, NAS PMID:25211037
- Rgs7bp (regulator of G-protein signalling 7 binding protein): is active in, IDA (part of cerebellum) PMID:27965545; IBA
- Kctd8: is active in, IDA PMID:33913808
- Rps12: is active in, NAS PMID:25211037
- Rpl23a: is active in, NAS PMID:25211037
- Fgfr1 (fibroblast growth factor receptor 1): is active in, IDA (part of glutamatergic synapse; part of hippocampal formation) PMID:32324534; IMP (part of glutamatergic synapse; part of hippocampal formation) PMID:32324534
- Abl2: is active in, IDA (part of glutamatergic synapse; part of hippocampal formation) PMID:23365224; IMP (part of glutamatergic synapse; part of hippocampal formation) PMID:23365224
- Rps18: is active in, NAS PMID:16452087
- Rpl27a: is active in, NAS PMID:25211037
- C9orf72: is active in, IDA (part of hippocampal mossy fiber to CA3 synapse) PMID:31651360; IDA (part of glutamatergic synapse; part of forebrain) PMID:31651360; IEP (part of hippocampal mossy fiber to CA3 synapse) PMID:31651360; IEP (part of glutamatergic synapse; part of forebrain) PMID:31651360 | located in, IDA PMID:31651360; IEA
- Kif3b: is active in, IDA (part of glutamatergic synapse; part of hippocampal formation) PMID:31746486
- Carmil3: is active in, IDA (part of hippocampal formation) PMID:30674877; IMP (part of hippocampal formation) PMID:30674877
- Elavl1: is active in, IDA (part of glutamatergic synapse; part of neocortex) PMID:26554012; IEP (part of glutamatergic synapse; part of neocortex) PMID:26554012
- Prkar1b: is active in, IDA (part of glutamatergic synapse; part of hippocampal formation) PMID:19447092; IMP (part of glutamatergic synapse; part of hippocampal formation) PMID:19447092
- Gabra2: is active in, IBA | located in, IDA PMID:24554721
- Cyfip1: is active in, IDA (part of hippocampal formation) PMID:24050404
- Fmr1: located in, IDA PMID:19193898
- Dip2a: is active in, IDA (part of glutamatergic synapse; part of cerebral cortex) PMID:31600191; IEP (part of glutamatergic synapse; part of cerebral cortex) PMID:31600191
- Fgf22: is active in, IDA (part of glutamatergic synapse; part of hippocampal formation) PMID:20505669; IMP (part of glutamatergic synapse; part of hippocampal formation) PMID:20505669
- Fgf7: is active in, IDA (part of GABA-ergic synapse; part of hippocampal formation) PMID:20505669; IMP (part of GABA-ergic synapse; part of hippocampal formation) PMID:20505669
- Syt3: is active in, IDA (part of hippocampal formation) PMID:30545844; IEP (part of hippocampal formation) PMID:30545844
- Kif1a: is active in, ISO | located in, ISO
- Rps3a1: is active in, NAS PMID:16635246
- Rpl15: is active in, NAS PMID:25211037
- Atad1: is active in, IDA (part of glutamatergic synapse; part of hippocampal formation) PMID:21496646; IEP (part of glutamatergic synapse; part of hippocampal formation) PMID:21496646
- Wasf3: is active in, IDA (part of hippocampal formation) PMID:16190876; IMP (part of hippocampal formation) PMID:16190876
- Kif2c (kinesin family member 2C): is active in, IDA (part of glutamatergic synapse; part of hippocampal formation) PMID:35138249; IEP (part of glutamatergic synapse; part of hippocampal formation) PMID:35138249
- Dmd: is active in, IDA (part of GABA-ergic synapse; part of hippocampal formation) PMID:35098363; IMP (part of GABA-ergic synapse; part of hippocampal formation) PMID:35098363
- Vps52: is active in, IDA (part of hippocampal formation) PMID:32473257
- Dstn: is active in, IDA (part of glutamatergic synapse; part of hippocampal formation) PMID:22046357
- Bin1: is active in, IDA (part of glutamatergic synapse; part of cerebral cortex) PMID:30967682
- Psd3: is active in, IDA (part of glutamatergic synapse; part of hippocampal formation) PMID:27241101; IEP (part of glutamatergic synapse; part of hippocampal formation) PMID:27241101
- Zdhhc8 (zinc finger, DHHC domain containing 8): is active in, IDA (part of glutamatergic synapse; part of hippocampal formation) PMID:22325201; IEP (part of glutamatergic synapse; part of hippocampal formation) PMID:22325201
- Pik3c3: is active in, IDA (part of hippocampal formation) PMID:20955765; IMP (part of hippocampal formation) PMID:20955765
- Frrs1l: is active in, IDA PMID:31604597; IEP PMID:31604597; IMP PMID:31604597
- Rpl6: is active in, NAS PMID:16635246
- Pdxp: is active in, IDA (part of glutamatergic synapse; part of hippocampal formation) PMID:27212638; IMP (part of glutamatergic synapse; part of hippocampal formation) PMID:27212638; NAS (part of glutamatergic synapse; part of hippocampal formation) PMID:27212638
- Rpl35: is active in, NAS PMID:25211037
- Agap2: is active in, IDA (part of glutamatergic synapse; part of cerebral cortex) PMID:28706196; IEP (part of glutamatergic synapse; part of cerebral cortex) PMID:28706196
- Dock10: is active in, IDA (part of glutamatergic synapse; part of hippocampal formation) PMID:25851601; IEP (part of glutamatergic synapse; part of hippocampal formation) PMID:25851601
- Adgrb3: is active in, IBA | located in, IDA (part of Purkinje cell; part of cerebellum molecular layer) PMID:25611509
- Rpl36a: is active in, NAS PMID:25211037
- Nyx: located in, IDA PMID:17881478; IEA
- Cyth2 (cytohesin 2): is active in, IDA (part of glutamatergic synapse; part of hippocampal formation) PMID:30151872
- Zzef1: located in, IDA (part of neuron; part of hippocampus) PMID:25709106
- Rps20 (ribosomal protein S20): is active in, NAS PMID:16452087
- Rapgef2: is active in, IDA (part of cerebral cortex) PMID:26490870; IEP (part of cerebral cortex) PMID:26490870; IMP (part of cerebral cortex) PMID:26490870
- C1qc: located in, IGI with ComplexPortal:CPX-1180, C1qb, C1qa (part of hippocampal formation) PMID:27033548
- Wasf1: is active in, IDA (part of hippocampal formation) PMID:16190876; IMP (part of hippocampal formation) PMID:16190876
- Grin2b: located in, IDA (part of olfactory bulb glomerular layer) PMID:21144999; IDA (part of hippocampus) PMID:33158444
- Pdlim5: is active in, ISO | located in, ISS; IEA
- Plcb4: is active in, IDA PMID:15579147; IDA (part of cerebellum) PMID:15579147; IEP PMID:15579147; IEP (part of cerebellum) PMID:15579147
- Rpl7a: is active in, NAS PMID:16452087
- C1qb: located in, IGI with ComplexPortal:CPX-1180, C1qa, C1qc (part of hippocampal formation) PMID:27033548
- Thy1: is active in, IDA (part of glutamatergic synapse; part of cerebral cortex) PMID:11086982; IDA (part of glutamatergic synapse; part of hippocampal formation) PMID:11086982; IMP (part of glutamatergic synapse; part of cerebral cortex) PMID:11086982; IMP (part of glutamatergic synapse; part of hippocampal formation) PMID:11086982
- Rpl31: is active in, NAS PMID:16452087
- Rpl14: is active in, NAS PMID:25211037
- Rpsa: is active in, NAS PMID:16452087
- Rps14: is active in, NAS PMID:25211037
- Rps27 (ribosomal protein S27): is active in, EXP PMID:23071613; EXP (part of cerebral cortex) PMID:23071613; IDA PMID:23071613; IDA (part of cerebral cortex) PMID:23071613; 2 more
- Strn: is active in, IBA; ISO
- Ank3: is active in, IDA PMID:31813652; ISO
- Rpl28: is active in, NAS PMID:25211037
- Rps26: is active in, NAS PMID:25211037

Genes annotated directly: is active in, ISO (103):
Apc2 Ntrk2 Fzd9 Ror2 Cap2 Dnajb1 Prmt8 Kidins220 Shh Pum2 Cdk5 Mrtfa Comt Tent2 Sipa1l1 Rps6kb1 Arhgap39 Hpca Dock4 Vapb Ptk2b Hnrnpk Rasgrf1 Gda Slc18a2
Plat Cpeb1 Enah Actr2 Camk4 Add2 Capn1 Myo5b Epb41l3 Nos1ap Cdh1 Appl1 Pfn1 Picalm Bcl11a Srgap3 Camkv Lamp1 Eif2b2 Cacnb1 Lasp1 Rasgrf2 Cnn3 Eef1a1 Prkaca
Septin11 Ptk2 Eif4g1 Exoc7 Filip1 Mrtfb Trio Atp1a3 Taok2 Parn Sptan1 Klhl17 Cpeb3 Epn1 Trim3 Gipc1 Traf6 Syt11 Napb Sptb Rplp0 Ngdn Gnai1 Cald1 Ppp1r1b
Itpr1 Cask Fmnl2 Mink1 Cpeb4 Smo Mib2 Syt17 Caprin1 Nsmf Map2 Dock1 Wasl Ptn Ube2n Plk2 Rnf138 Cd44 Braf Phactr1 Ncs1 Myo9a Epb41l1 Ngef Arhgap12
Begain Snap23 Flna

Genes annotated directly: located in, IEA (54):
Adrb1, Ap2a2, Ap2m1, Ap2s1, Atg5, Atxn1, Bdnf, Camk2a, Camk2b, Camk2d, Camk2g, Ckap5, Cul3, Cx3cl1, Eef2, Eif4a3, Eif4a3l1, Eif4a3l2, Elavl4, Frmpd4, Ghrl, Ghsr, Grik1, Grik2, Hcrt,
Igf1, Igf1r, Lrrc7, Lrrk2, Mecp2, Mef2c, Myh10, Nedd4l, Npas4, Npff, P2rx5, P2rx7, Ppp3r1, Prkcg, Psen1, Psen2, Rab11fip5, Rab3gap1, Rnf19a, Slc17a7, Slc8a1, Slc8a2, Slc8a3, Snca, Snx14,
Syt6, Tbc1d24, Utrn, Wnt5a

Genes annotated directly: is active in, ISO; IEA (36):
- Nckipsd (NCK interacting protein with SH3 domain)
- Napa (N-ethylmaleimide sensitive fusion protein attachment protein alpha)
- Hspa8 (heat shock protein family A (Hsp70) member 8)
- Actr3 (ARP3 actin-related protein 3)
- Vasp (vasodilator-stimulated phosphoprotein)
- Ppp1cc (protein phosphatase 1 catalytic subunit gamma)
- Nedd8 (neural precursor cell expressed, developmentally down-regulated gene 8)
- Prkn (parkin RBR E3 ubiquitin protein ligase)
- Rmdn3 (regulator of microtubule dynamics 3)
- Wls (wntless WNT ligand secretion mediator)
- Faah (fatty acid amide hydrolase)
- Stau2 (staufen double-stranded RNA binding protein 2)
- Cplx2 (complexin 2)
- Slc29a1 (solute carrier family 29 (nucleoside transporters), member 1)
- Ddn (dendrin)
- Sptbn1 (spectrin beta, non-erythrocytic 1)
- Eif4ebp2 (eukaryotic translation initiation factor 4E binding protein 2)
- Shroom4 (shroom family member 4)
- Abi3 (ABI family member 3)
- Ppp1ca (protein phosphatase 1 catalytic subunit alpha)
- Arfgef2 (ARF guanine nucleotide exchange factor 2)
- Lats1 (large tumor suppressor)
- Dbnl (drebrin-like)
- Cttn (cortactin)
- Trim47 (tripartite motif-containing 47)
- Ptpn1 (protein tyrosine phosphatase, non-receptor type 1)
- Hnrnpa3 (heterogeneous nuclear ribonucleoprotein A3)
- Arf6 (ARF GTPase 6)
- Nrgn (neurogranin)
- Tspan7 (tetraspanin 7)
- Necab2 (N-terminal EF-hand calcium binding protein 2)
- Jak2 (Janus kinase 2)
- Calb1 (calbindin 1)
- Hip1r (huntingtin interacting protein 1 related)
- Calr (calreticulin)
- Iqgap1 (IQ motif containing GTPase activating protein 1)

Genes annotated directly: is active in, IBA (9):
Gabra1, Gabra3, Gabra4, Gabra5, Gabra6, Gabre, Gabrg1, Gabrg2, Gabrg3

Genes annotated directly: is active in, IEA; ISO (7):
- Rhog (ras homolog family member G)
- Dynll2 (dynein light chain LC8-type 2)
- Ago2 (argonaute RISC catalytic subunit 2)
- Rhoa (ras homolog family member A)
- Rac1 (Rac family small GTPase 1)
- Swap70 (SWA-70 protein)
- Limk1 (LIM domain kinase 1)

Genes annotated directly: located in, ISO (4):
Baiap2, Kcnc4, Stxbp1, Whrn

Genes annotated directly: located in, ISS; IEA; ISO (5):
Scrib, Grk3, Mettl5, Dgki, Grk2

Complexes and other annotated entities (12):
- AP-2 Adaptor complex, alpha1 variant: located in, IEA
- Neuronal nicotinic acetylcholine receptor complex, 2xalpha4-3xbeta2: located in, IEA
- Muscle-type nicotinic acetylcholine receptor complex, alpha1-beta1-delta-epsilon: located in, IEA
- Neuronal nicotinic acetylcholine receptor complex, alpha3-alpha6-beta4: located in, IEA
- Neuronal nicotinic acetylcholine receptor complex, alpha3-alpha6-beta2-beta3: located in, IEA
- Neuronal nicotinic acetylcholine receptor complex, 3xalpha4-2xbeta2: located in, IEA
- Neuronal nicotinic acetylcholine receptor complex, alpha9-alpha10: located in, IEA
- Muscle-type nicotinic acetylcholine receptor complex, alpha1-beta1-delta-gamma: located in, IEA
- Neuronal nicotinic acetylcholine receptor complex, alpha4-alpha5-beta2: located in, IEA
- Neuronal nicotinic acetylcholine receptor complex, alpha7-beta2: located in, IEA
- Neuronal nicotinic acetylcholine receptor complex, alpha7: located in, IEA
- AP-2 Adaptor complex, alpha2 variant: located in, IEA

GO term: postsynapse
The part of a synapse that is part of the post-synaptic cell.
Identifier: GO:0098794
Parent terms: is a cellular anatomical structure; part of synapse
Child terms with annotated genes: dendritic spine (249); postsynaptic membrane (418); postsynaptic endocytic zone (20); postsynaptic endosome (26); postsynapse of neuromuscular junction (1); postsynaptic cytosol (52); postsynaptic cytoskeleton (28); postsynaptic specialization (553); postsynaptic Golgi apparatus (11)
